TGBC24TKB
Homo sapiens, Harmonizome dataset COSMIC Cell Line Gene Mutation Profiles

A immortal human cell line cell that has the characteristics: Japanese gallbladder carcinoma established from metastated ascite. Cell growth is slow. (Cell Line Ontology, CLO_0050018)

Set type: cell line
Association: gene-cell line associations by mutation of gene in cell line
Measurement: gene mutation by data aggregation

Genes (572):
STK11, TTBK2, ZMYM1, LINC00207, ITGA7, RBBP8, COL11A2, SUCLG2, AP3B2, DDX27, FCER2, CNGA1, EPS8, GNE, TSC2, ARHGAP11A, COL20A1, CPEB1, SFRP2, RO60, PPM1E, ZNF257, WNK1, HEPH, LYPLAL1,
DHX58, KLK15, RNF183, DTHD1, TERF1, GMPR, CDH26, MLLT10, ZC3H12D, CILK1, CCDC83, KNTC1, ZNF234, CFH, MATN2, WNT1, AURKA, P2RX5, CDO1, MAST4, TLE4, ERP29, DNAAF4, IGDCC4, APC,
LRP1, GPATCH1, PLA2G4E, AP5Z1, DEUP1, ZNF638, FREM1, COL6A3, PREX1, SYNM, KRT4, KMT2D, HMCN1, BCAR3, WNK3, IER5, MAVS, MTPAP, ERCC4, PLCB2, ARHGEF26, TRIM52, DSG4, NPC1L1, FSD2,
SUFU, SPHKAP, SLC37A2, CRHR2, ABCB11, TUBB8, TNFAIP1, CACNA2D1, XIAP, EPHA7, TNPO3, PLD5, ZNF185, SIGLEC8, IFI44L, RAPSN, MMP3, GPER1, ZIK1, POLA1, ABCC1, STK32C, BRAF, ECSIT, TACC1,
TAS2R38, TTC21B, ASIC3, BTN2A2, SNAPC4, UNC119, UGGT1, GNAZ, CCT5, SIPA1, HIVEP2, SPAG5, FLYWCH1, TDRD5, GABRA5, KEL, OPLAH, DESI2, COL22A1, MS4A4A, STXBP5, SEC61G, TP53, TTBK1, POLR3F,
DMRTC2, CAPZB, AVL9, CD226, CARD6, NOMO1, ADAM18, YIF1B, CYP2B6, ALDH8A1, NAMPT, KCNJ5, CHMP1B, TPI1, SLC25A15, KIAA1210, ZNF517, CSPG4, HMOX2, ZNF789, LCE6A, SCN2A, SLC22A8, SFXN3, RACK1,
RTEL1, DOCK2, BBS4, SP140L, MKNK1, UPRT, ANKRD35, ADAMTS13, ZMYND8, DENND3, TRIM51, PCBP2, CEP68, WIZ, ROM1, MUC6, NOC4L, ZNF701, LTN1, MYH7B, KIF13A, SPATA2, COG5, SBNO2, IFT54,
ENPP5, DAAM1, MUC4, SLC35A3, OCM2, MESP1, ANKRD52, HINFP, ODAD2, HLA-DOA, TAS2R16, WNK4, FZD8, TSC22D2, HIVEP1, ABHD2, MUC5AC, AKR1C1, SIMC1, LRRTM1, KLHL20, DST, DIPK1B, KCNG4, USP6NL,
DCHS1, PBX1, CPEB4, DMGDH, RETSAT, PATE2, MKRN3, CDH8, CALHM4, PCK1, RTL9, MCM6, TRIOBP, TMEM212, NLRP5, PGGHG, ASNS, MYH6, DCP1A, ZNF831, OR14A2, BDH1, TCF7L2, TKFC, SCGN,
PPFIBP1, PLAC8L1, MRTFA, DHTKD1, ZC3H12A, FLG2, SDC2, ABR, FRAS1, OR10H4, ARMCX2, IL18RAP, HERC1, ZSCAN16, RYR3, CAMTA1, ADCY7, DAAM2, ITPRIP, LRIG1, SYNE1, INTS2, EHBP1L1, VPS18, AKR1B15,
FSIP2, FOXC1, NR2E3, RRP1, NPSR1, OR5H14, BTN2A1, IP6K3, VCAN, POLR2B, DTNBP1, SYNGR1, UBN1, ZNF555, THADA, FGF23, VWA8, HAUS2, CCDC17, USP34, ADGRB3, SULT1A1, PCDHGA3, RND2, LGR6,
RB1CC1, PIK3R1, PDE1B, CPEB3, CRACR2A, OR9G4, CNTNAP5, HDLBP, AAGAB, OR8B12, MUC17, IKZF2, ZNF846, H1-5, TMEM147, ADGRG4, RARS1, RPL13A, KRT6A, DYNC1I1, HELZ2, BCAS1, FAT1, TRMT10A, RBFOX1,
RETREG1, SV2B, BAIAP2L1, ROBO1, APBA2, NPM2, HPS4, DOCK8, EPG5, SON, ZNF534, NECAP1, OR5B21, PABPC3, DNAH8, PSMD4, ACOX2, CCDC160, MAN2A2, TLR9, COL28A1, ELF2, ARHGEF17, LOC390956, IFT57,
EIF2AK3, FLNC, SLC25A39, THSD7A, DCBLD1, SLC4A4, XRN2, HCN1, POLE, TP53BP2, ANO7, PCDHA2, NCAPD2, CCDC159, NAGLU, ZSCAN5C, ADGRG7, OR2T2, NUTM2B, TAF3, EFHC1, TTC16, ZNF573, ITPR3, CYB561A3,
SMYD2, MAPK8IP2, CA3, LRIT2, NXPE4, KHDRBS2, CYRIA, CEP164, PBRM1, CYP4A11, CPD, FBXO21, CLEC6A, DUOX1, DISP1, PTPRB, NT5E, LTBP3, SFXN1, GRM1, STARD7, DOCK10, SYCP2L, MUC16, GPRASP2,
PPM1L, NYAP2, TUBAL3, PRL, TRIM71, LCE3A, PIGS, CHD8, YY1, DNAJA1, PDIA3, FAT2, METAP2, MYO18B, RASSF9, KATNB1, TLR1, MGAM, SLITRK5, PTPRO, SPATA8, ITGA3, CACNA1A, PHF8, CYP2F1,
AIF1, RAD9A, RIPOR3, DNAH17, SLC4A1, CASC3, PLXND1, GABRR1, FRRS1, POTEI, FOXR2, TEAD2, TRIM48, ADGRV1, NBR1, CIBAR2, PON1, KDM2A, STIL, FZD2, ABCA3, TUB, RTL3, ZSCAN5B, NPTXR,
TET1, TAS1R1, PPWD1, GDF3, PASK, MUC5B, NALCN, WDR33, CFAP65, CD36, ELAPOR2, LRRC23, P2RX2, SARDH, NXPE2, ANAPC5, SLCO4A1, SLC2A3, WDFY4, FBXL18, ALMS1, GRK3, EDNRB, RIMBP2, BIRC3,
CHST12, HOXD3, MCOLN3, NPEPPS, GPBAR1, ITSN2, OR8J1, USP37, ZNF14, MAGEE1, ARMCX5, RIMKLB, ADAMTS17, ZNF3, PTPRT, POGLUT3, SORL1, PLBD2, KCNQ1, UNC13C, TP53TG5, PREB, GPR158, AHNAK2, EBF4,
EHD2, TPTE2, ADGRA1, FSHR, FGD6, MEGF8, ME1, NOM1, CEP350, FBXW5, TTPAL, ITGA10, OAS1, MYT1, PRDM7, ADCY1, LRP1B, ZNF485, GSDMC, ZNF776, WBP4, POLR1F, FPR1, DAGLA, HMGXB3,
LRRIQ4, LRRC37A2, RAB11FIP2, COMP, DNAH7, PPP1R3B, SLC2A13, SCAMP3, PLEKHG4B, DMBT1, SNX20, ZP4, GAD2, ATG9B, HYDIN, KRTAP1-3, APOB, TECTA, IL17RD, MPRIP, MYO5C, ZNF321P, PLCH1, BDP1, TAFA3,
EML5, LIMCH1, LRRC7, CHRNA9, PGBD5, WWP2, ESPNL, IRF2BP1, COL6A6, GLDN, ENSA, SLCO1B3, MYH14, ADARB2, LZTFL1, DCLK2, CSMD1, ASNSD1, P3H4, ARAP2, NEK1, MPDZ, PRB3, LYST, UTRN,
FKRP, SPDEF, HYOU1, ARHGAP18, ANG, CHST8, HRC, MAP3K12, MAGT1, EEA1, OFCC1, CELSR1, ST6GALNAC2, PLCE1, FBN3, ERVW-1, NES, ROBO4, SLC9C1, HEXD, UNC5D, LRRC43
